Craspedocephalus gramineus: curated Gene Ontology annotations
Source: UniProt-GOA
Evidence codes: EXP inferred from experiment; ISS sequence or structural similarity

extracellular region (cellular component, GO:0005576)
- P70090 (Basic phospholipase A2 homolog 5): located in, EXP PMID:7777556
- P70089 (Basic phospholipase A2 homolog 7): located in, ISS
- P62383 (Disintegrin trigramin-gamma): located in, EXP PMID:2320569
- P15503 (Zinc metalloproteinase/disintegrin): located in, EXP PMID:2320569; located in, EXP PMID:2653425; located in, EXP PMID:3680247

nucleus (cellular component, GO:0005634)
- TBP (TATA-box-binding protein): located in, ISS

transcription factor TFIID complex (cellular component, GO:0005669)
- TBP: part of, ISS

transcription by RNA polymerase II (biological process, GO:0006366)
- TBP: involved in, ISS

transcription by RNA polymerase III (biological process, GO:0006383)
- TBP: involved in, ISS

RNA polymerase III general transcription initiation factor activity (molecular function, GO:0000995)
- TBP: enables, ISS
